microRNA set: NONHSAG034238
Species: Homo sapiens
Database: miEAA, NPInter mature

microRNAs (10):
hsa-miR-103a-2-5p, hsa-miR-15b-5p, hsa-miR-16-1-3p, hsa-miR-195-3p, hsa-miR-31-5p, hsa-miR-339-5p, hsa-miR-424-5p, hsa-miR-497-3p, hsa-miR-503-3p, hsa-miR-665
